# Schistosomulum

Organism: Homo sapiens
Source: Enrichr library Jensen TISSUES
Set type: genes or proteins expressed in a tissue or cell type
Resource: http://tissues.jensenlab.org/

Genes (13):
- C3 (complement C3)
- CDC42SE1 (CDC42 small effector 1)
- EPX (eosinophil peroxidase)
- F8A1 (coagulation factor VIII associated 1)
- F8A3 (coagulation factor VIII associated 3)
- HSA-MIR-7-5P
- RTN4IP1 (reticulon 4 interacting protein 1)
- SCARNA28 (small Cajal body-specific RNA 28)
- SNORA101B (small nucleolar RNA, H/ACA box 101B)
- SNORD144 (small nucleolar RNA, C/D box 144)
- THBS2 (thrombospondin 2)
- TSPAN2 (tetraspanin 2)
- TXNRD3 (thioredoxin reductase 3)
